Phenotype: Ssb1 megafocus present
Species: Schizosaccharomyces pombe
Database: PomBase single-locus phenotype annotations
Description: A cell phenotype observed in the vegetative growth phase of the life cycle in which the protein Ssb1 accumulates in a large focus, or occasionally two foci, in the nucleus.
Identifier: FYPO:0007381
Synonyms: RPA megafocus present; Ssb1 megafocus present during vegetative growth
Parent terms: is a abnormal cellular physical quality phenotype during vegetative growth

Genes whose perturbation gives this phenotype (1):
- mcm4 (MCM DNA helicase complex subunit Mcm4): mcm4-tstd (fusion_or_chimera, Not assayed or wild type, microscopy) PMID:32341083
